Organism: Homo sapiens
Source: Harmonizome dataset HMDB Metabolites of Enzymes
Set type: metabolite
Association: protein-metabolite associations by manual literature curation
Measurement: association by literature curation

Genes (34):
APOA1, APOA4, APOA5, APOB, APOC3, APOE, CD36, CEL, CES1, CETP, CPT1A, CPT1B, CPT2, DGAT1, DGAT2, LIPA, LIPC, LIPE, LIPF, LIPG, LPL, MGLL, MOGAT1, MOGAT2, MOGAT3,
MTTP, P4HB, PLB1, PNLIP, PNLIPRP1, PNLIPRP2, PNPLA3, PNPLA4, SLC27A1

Gene list: TG(22:5(4Z,7Z,10Z,13Z,16Z)/15:0/22:5(4Z,7Z,10Z,13Z,16Z))
Link: http://www.hmdb.ca/metabolites/HMDB54917
